Organism: Homo sapiens
Source: Enrichr library Orphanet Augmented 2021
Set type: genes associated with a disease
Resource: http://www.orphadata.org/

Genes (101):
ACADS ACO2 ALKBH7 ANTKMT ARL6IP4 ATP5F1D ATP5IF1 ATP5MC1 ATP5ME ATP5MF AURKAIP1 BCAT2 C6orf136 C8orf82 CHCHD10 CISD3 CLUH COMTD1 COX4I1 COX5A COX5B COX6B1 COX8A CPTP CYC1
DCXR DDRGK1 DDT DEXI DNPH1 DPM3 DUS1L ECH1 ECHS1 ECI1 ECSIT EDF1 EIF3K ENDOG ESRRA GADD45GIP1 GFER HIGD2A HSF1 INO80E ISOC2 LDHD MACROD1 MCRIP2 MDH2
METTL26 MPND MRPL12 MRPL2 MRPL23 MRPL34 MRPL38 MRPL4 MRPL41 MRPS26 MRPS34 MYPOP MZT2B NAXE NDUFA13 NDUFA3 NDUFA7 NDUFA8 NDUFB10 NDUFB11 NDUFB7 NDUFS3 NDUFS8 NDUFV1 NUDT8
OCEL1 PCBD1 PCYT2 PEX14 POLRMT PRADC1 PTGES2 RAD23A REEP6 REPIN1 RITA1 RNF187 SLC25A11 SLC2A4RG SLC33A2 SLX9 TACO1 THAP4 TMEM141 TMEM205 TMUB1 TPRN TSR3 TUFM TXN2
UBE2M

Set: Lower motor neuron syndrome with late-adult onset ORPHA:276435
